Organism: Homo sapiens
Source: MSigDB 2026.2.Hs, KEGG legacy pathways

Members (98):
AK3, CAD, CANT1, CDA, CMPK1, CMPK2, CTPS1, CTPS2, DCK, DCTD, DHODH, DPYD, DPYS, DTYMK, DUT, ENTPD1, ENTPD3, ENTPD4, ENTPD5, ENTPD6, ENTPD8, ITPA, NME1, NME1-NME2, NME2,
NME3, NME4, NME5, NME6, NME7, NT5C, NT5C1A, NT5C1B, NT5C2, NT5C3A, NT5E, NT5M, NUDT2, PNP, PNPT1, POLA1, POLA2, POLD1, POLD2, POLD3, POLD4, POLE, POLE2, POLE3, POLE4,
POLR1A, POLR1B, POLR1C, POLR1D, POLR1E, POLR1H, POLR2A, POLR2B, POLR2C, POLR2D, POLR2E, POLR2F, POLR2G, POLR2H, POLR2I, POLR2J, POLR2J2, POLR2J3, POLR2K, POLR2L, POLR3A, POLR3B, POLR3C, POLR3D, POLR3F,
POLR3G, POLR3GL, POLR3H, POLR3K, PRIM1, PRIM2, RRM1, RRM2, RRM2B, TK1, TK2, TXNRD1, TXNRD2, TYMP, TYMS, UCK1, UCK2, UCKL1, UMPS, UPB1, UPP1, UPP2, UPRT

Gene set: KEGG_PYRIMIDINE_METABOLISM
Pyrimidine metabolism
Exact source: hsa00240
